# ZBTB6 (zinc finger and BTB domain containing 6)

Organism: Homo sapiens
Source: RegNetwork

Targets (376):
A4GNT, ABCD1, ABL2, ABTB2, ACIN1, ACVR1, ADAMTS17, ADCY5, ADGRA2, ADRB1, AIFM3, AJUBA, AK4, AMER2, AMIGO3, AMOTL1, ANKRD13B, ANKRD13C-DT, APOM, ARRDC5, ARSB, ASAP1, ATP2B3, BAD, BCOR,
BET1L, BICDL1, BIN3-IT1, BMP3, BRICD5, BTBD19, C1orf122, C1orf35, C3orf80, C4orf46, CA9, CABLES1, CACNA1G-AS1, CAHM, CALB2, CAMKV, CAPN5, CAPNS1, CBFA2T3, CCDC149, CCDC9B, CCNL1, CD93, CDK2AP2, CDK6,
CEMIP, CENPBD2P, CEP95, CHKB-DT, CHRD, CHSY3, CHTF18, CLDN1, CLPTM1, CMTM5, CNNM1, COL6A3, COL6A4P1, COX11, CPNE9, CYSRT1, DBP, DDR1, DDR2, DES, DLG5-AS1, DMPK, DNAJC14, DNASE1L2, DRG1,
DUSP7, EFNB1, EHBP1L1, EIF3A, EIF3H, EIF3K, ELAPOR2, ELMO3, EMG1, EN2, ENO3, ENPP1, EPB41L2, EVA1A, FAM171A1, FAM89B, FASTK, FBXO42, FBXW11, FGF8, FKBP14, FLYWCH2, FOXD3, FOXF2, FSCN2,
FTH1, FZD2, GABARAPL2, GARIN5A, GATA5, GCC2, GDF10, GFY, GLUD1, GMIP, GMPPB, GON7, GPAA1, GPHB5, GRAMD1B, H1-10-AS1, H2AC21, H2BC12, H2BC20P, H2BC21, HAGHL, HEATR3, HNRNPA2B1, HNRNPUL1, HOXB5,
HOXB6, HOXC11, HSD17B8, HSPA1L, HSPA2, HTR1B, ING4, INHA, INHBE, IRF2BP1, IRF7, KCNIP1, KCNJ3, KCTD12, KIF1C, KPNA2, LBX1-AS1, LBX2-AS1, LENEP, LHFPL5, LHX6, LIFR, LOC148696, LOC401463, LOC642366,
LOXL3, LRCH4, LRFN1, LRRC18, LZTS2, MAB21L1, MACROH2A2, MAFB, MAPK11, MAPK4, MAPK6, MAPT, MAPT-IT1, MATCAP2, MC5R, MED14, MED26, MEDAG, MEIS1-AS3, MEOX2, MFSD11, MGAT4EP, MIR141, MIR17, MIR18A,
MIR195, MIR196A2, MIR19A, MIR19B1, MIR200C, MIR20A, MIR219A1, MIR324, MIR328, MIR338, MIR3650, MIR4492, MIR4665, MIR4667, MIR497, MIR548AO, MIR591, MIR603, MIR608, MIR657, MIR92A1, MLH1, MLST8, MPZ, MRM1,
MROH6, MRPL23-AS1, MRPS34, MT1A, MT1DP, MTNAP1, MVP, MXI1, MYBL2, MYCNOS, MYO10, MYO18A, NAGPA-AS1, NAT14, NEDD4L, NEFM, NEGR1, NELFB, NGRN, NIP7, NIT1, NOG, NPPC, NR4A3, NRCAM,
NUFIP2, NUP58, OARD1, OR10Q1, OR11A1, OR5P2, ORAI2, OSR1, OTOA, OTOP2, OTUD7B, P2RX2, PACS2, PAGR1, PAK3, PAN3, PANTR1, PBX2, PCAT6, PCBP1, PCDHB1, PCDHGA9, PCDHGB6, PCNX3, PDE4DIP,
PDIA5, PEX16, PFDN2, PGP, PHLDB1, PI4KA, PIANP, PIBF1, PITPNM1, PLPP7, PMF1, PMF1-BGLAP, PMP22, PMPCA, PNMA1, PPM1J, PPP1R13L, PPP1R8, PPP3CA, PRR3, PRSS36, PRSS38, PSMD8, PSPH, PTGS1,
PTPN6, PTPRF, RAB6B, RAET1E-AS1, RAP2C, RASSF1, RBFOX1, RCAN2, RDH10, RERE, RING1, RNF103-CHMP3, RNF40, RPL28, RPL7A, RPS28, RXRB, SAMD10, SCARNA1, SEMA4G, SERTAD3, SERTAD4-AS1, SHCBP1L, SLAMF6, SLC12A2-DT,
SLC16A11, SLC16A2, SLC22A1, SLC23A3, SLC25A1, SLC2A1-DT, SLC35A1, SLC35F6, SLC7A11, SMC5, SMCR5, SNN, SNORA46, SNORD125, SNORD23, SNORD41, SNX19, SNX30, SOX4, SP4, SPRED3, SRRM3, SSH2, STUB1, STX1B,
SUCO, SYP, SYTL2, TAF10, TCF4, TCIRG1, TESK1, TEX44, THNSL2, THTPA, TLX3, TMEM147, TMEM38A, TMIGD2, TNFRSF8, TNFSF13, TPPP3, TPSD1, TPT1-AS1, TRADD, TRAPPC3, TRIL, TRIM3, TRIM55, TRIP13,
TUG1, TWIST2, UBQLNL, UNC119, USP3, VAV3-AS1, VWA7, WHRN, WNK1, WNT8B, WWC1, XPR1, YIPF3, YRDC, ZCCHC14, ZCCHC2, ZDHHC8, ZFTA, ZIC4, ZKSCAN5, ZNF513, ZNF576, ZNF646, ZNF691, ZRANB3,
ZSCAN32
